# embryo implantation

Organism: Homo sapiens
Source: Harmonizome dataset GO Biological Process Annotations 2015
Set type: biological process

Attachment of the blastocyst to the uterine lining. (Gene Ontology, GO_0007566)

Genes (40):
- ACOD1 (aconitate decarboxylase 1)
- BSG (basigin (Ok blood group))
- CALCA (calcitonin related polypeptide alpha)
- DDR1 (discoidin domain receptor tyrosine kinase 1)
- EMP2 (epithelial membrane protein 2)
- EPO (erythropoietin)
- FBLN1 (fibulin 1)
- FKBP4 (FKBP prolyl isomerase 4)
- GRN (granulin precursor)
- HMX3 (H6 family homeobox 3)
- IGFBP7 (insulin like growth factor binding protein 7)
- IL11RA (interleukin 11 receptor subunit alpha)
- IL1B (interleukin 1 beta)
- KLF9 (KLF transcription factor 9)
- LAMB1 (laminin subunit beta 1)
- LIF (LIF interleukin 6 family cytokine)
- MMP2 (matrix metallopeptidase 2)
- MMP9 (matrix metallopeptidase 9)
- MST1 (macrophage stimulating 1)
- NLRP5 (NLR family pyrin domain containing 5)
- OOEP (oocyte expressed protein)
- PCSK5 (proprotein convertase subtilisin/kexin type 5)
- POLR1B (RNA polymerase I subunit B)
- PPARD (peroxisome proliferator activated receptor delta)
- PRLR (prolactin receptor)
- PTGS2 (prostaglandin-endoperoxide synthase 2)
- RECK (reversion inducing cysteine rich protein with kazal motifs)
- RPL29 (ribosomal protein L29)
- RXRA (retinoid X receptor alpha)
- SCGB1A1 (secretoglobin family 1A member 1)
- SOD1 (superoxide dismutase 1)
- SPP1 (secreted phosphoprotein 1)
- STC1 (stanniocalcin 1)
- STC2 (stanniocalcin 2)
- TGFBR2 (transforming growth factor beta receptor 2)
- TRIM28 (tripartite motif containing 28)
- TRO (trophinin)
- UBE2Q1 (ubiquitin conjugating enzyme E2 Q1)
- UBTFL1 (upstream binding transcription factor like 1)
- VMP1 (vacuole membrane protein 1)

Link: http://amigo.geneontology.org/amigo/term/GO:0007566
